ZMYM3
Homo sapiens, miEAA, NPInter mature

microRNAs (13):
- hsa-miR-377-3p
- hsa-miR-196a-3p
- hsa-miR-335-3p
- hsa-miR-323b-3p
- hsa-miR-196b-3p
- hsa-miR-744-3p
- hsa-miR-432-3p
- hsa-miR-376c-3p
- hsa-miR-129-2-3p
- hsa-miR-485-3p
- hsa-miR-30b-3p
- hsa-miR-3189-3p
- hsa-miR-135a-5p
